Organism: Caenorhabditis elegans
Source: WormBase phenotype annotations

Genes whose perturbation gives this phenotype (2):
- abts-1 (Anion exchange protein): (allele) WBPaper00038249
- kcc-2 (K+/Cl-Cotransporter): (allele) WBPaper00038249

Further genes annotated to more specific terms (1):
- unc-49 (Gamma-aminobutyric acid receptor subunit beta;Neur_chan_memb domain-containing protein;Neurotransmitter-gated ion-channel ligand-binding domain-containing protein;Neurotransmitter-gated ion-channel transmembrane domain-containing protein;uncharacterized protein)

Phenotype: muscimol response variant
Animals exhibit variations in their response to muscimol compared to that observed in control animals. Muscimol is a GABA-A receptor agonist.
Identifier: WBPhenotype:0002047
Parent terms: is a drug response variant
Child terms with annotated genes: muscimol resistant (2); egg laying response to muscimol variant (2); body lengthening response to muscimol variant (2)
